Organism: Candidozyma auris
Source: Gene Ontology annotations
Aspect: cellular component
Evidence codes: IEA electronic annotation

Genes annotated directly: located in, IEA (5):
B9J08_000722, B9J08_004015, CJI97_000055, CJI97_000056, CJI97_000723

Further genes annotated to more specific terms (11):
CJI97_000104, CJI97_004666, CJI97_003743, CJI97_004111, B9J08_003910, B9J08_004410, B9J08_000384, B9J08_004786, B9J08_000614, B9J08_001901, B9J08_000510

GO term: extracellular region
The space external to the outermost structure of a cell. For cells without external protective or external encapsulating structures this refers to space outside of the plasma membrane. This term covers the host cell environment outside an intracellular parasite.
Identifier: GO:0005576
Synonyms: extracellular
Parent terms: is a cellular anatomical structure
Child terms with annotated genes: external encapsulating structure (10); periplasmic space (1)
